granulocyte chemotaxis
Sus scrofa, Gene Ontology annotations

The movement of a granulocyte in response to an external stimulus.

Identifier: GO:0071621
Parent terms: is a leukocyte chemotaxis; is a granulocyte migration
Child terms with annotated genes: neutrophil chemotaxis (32); eosinophil chemotaxis (12)
Aspect: biological process
Evidence codes: IEA electronic annotation; ISS sequence or structural similarity

Genes annotated directly (2):
- ANXA1 (annexin A1): involved in, IEA; ISS
- CCL3L1 (chemokine (C-C motif) ligand 3-like 1): involved in, ISS

Further genes annotated to more specific terms (42):
JAML CCL8 CCL5 TGFB2 CXCL9 SYK S100A9 CCL25 ITGB2 EDN2 A0A8W4F6C3 CKLF S100A8 GBF1 CCL19 CCL11 CCL2 CCL26 PPBP PLA2G1B LOC100525396 CXCL8 GPR35 LOC100520680 DPEP1
CCL27 SCG2 A0A287BFR1 CXCL11 CXADR LOC100124654 CCL22 CCL4 LOC100515345 CXCL2 CCL16 PPIB CXCL10 CXCL13 AMCF-II PIKFYVE PPIA
